GO term: negative regulation of natural killer cell cytokine production
Species: Homo sapiens
Database: Gene Ontology annotations
Description: Any process that stops, prevents, or reduces the frequency, rate, or extent of natural killer cell cytokine production.
Identifier: GO:0002728
Synonyms: down regulation of natural killer cell cytokine production; down-regulation of natural killer cell cytokine production; downregulation of natural killer cell cytokine production; negative regulation of NK cell cytokine production
Parent terms: is a negative regulation of natural killer cell mediated immunity; is a negative regulation of cytokine production involved in immune response; is a regulation of natural killer cell cytokine production
Regulates: negatively regulates natural killer cell cytokine production
Aspect: biological process
Evidence codes: IDA direct assay

Genes annotated directly (1):
- HLA-F (major histocompatibility complex, class I, F): involved in, IDA PMID:24018270
